Anaplastic lymphoma kinase positive anaplastic large cell lymphoma
Homo sapiens, DisGeNET, all sources

UMLS: C4518436
Class: Neoplastic Process

Score below 0.1, mostly text-mined (8):
- ALK (ALK receptor tyrosine kinase)
- STAT3 (signal transducer and activator of transcription 3)
- CTNNB1 (catenin beta 1)
- IFNG (interferon gamma)
- IL2 (interleukin 2)
- MYC (MYC proto-oncogene, bHLH transcription factor)
- NPM1 (nucleophosmin 1)
- RNF213 (ring finger protein 213)
